Organism: Homo sapiens
Source: Human Phenotype Ontology gene annotations

Genes with this phenotype in their diseases (1):
- ACTG2 (actin gamma 2, smooth muscle): visceral myopathy 1 (OMIM:155310)

Phenotype: Thinning of outer muscular layer of small bowel
The depth of the outer muscular layer of the small bowel is below the lower limit of normal.
Identifier: HP:6000072
Parent terms: is a Abnormal small intestine morphology
